Microcephalic osteodysplastic primordial dwarfism type 2
Homo sapiens, Enrichr library Rare Diseases AutoRIF Gene Lists

Set type: genes associated with a disease
Resource: https://amp.pharm.mssm.edu/geneshot/

Genes (17):
- SAMHD1 (SAM and HD domain containing deoxynucleoside triphosphate triphosphohydrolase 1)
- ARHGEF1 (Rho guanine nucleotide exchange factor 1)
- SHH (sonic hedgehog signaling molecule)
- TREX1 (three prime repair exonuclease 1)
- HTR5A (5-hydroxytryptamine receptor 5A)
- EN2 (engrailed homeobox 2)
- RHOA (ras homolog family member A)
- CAST (calpastatin)
- ARHGEF12 (Rho guanine nucleotide exchange factor 12)
- CHEK1 (checkpoint kinase 1)
- MMD (monocyte to macrophage differentiation associated)
- CLASP1 (cytoplasmic linker associated protein 1)
- ATR (ATR checkpoint kinase)
- RHO (rhodopsin)
- PCNT (pericentrin)
- TELO2 (telomere maintenance 2)
- MAP1B (microtubule associated protein 1B)
